Organism: Danio rerio
Source: Gene Ontology annotations
Aspect: molecular function
Evidence codes: ISS sequence or structural similarity

Genes annotated directly (2):
- usp16 (ubiquitin specific peptidase 16): enables, ISS
- mysm1 (Myb-like, SWIRM and MPN domains 1): enables, ISS

GO term: histone H2A deubiquitinase activity
A histone deubiquitinase that cleaves ubiquitin from a histone H2A protein to which it is conjugated.
Identifier: GO:0140950
Parent terms: is a histone deubiquitinase activity
